BIOCARTA_EIF_PATHWAY
Mus musculus, MSigDB 2026.2.Mm, BioCarta pathways

Eukaryotic protein translation. The scanning translation initiation model suggests that 40S ribosomal subunit preloaded with factors bind to the 5 end of the mRNA near the cap. The 48S subunit moves along the mRNA until it finds the initiation triplet and in complex with tRNA and 60S subunit formed the first peptide bond. Translation control is mostly regulated at the protein initiation step through translation initiation factors such as eIF2 or eIF4.

Members (10):
Eif2s1 Eif1ad3 Eif5 Eif6 Eif2s3x Eef2 Eif3a Eif2s2 Eef2k Eif1a
